Organism: Caenorhabditis elegans
Source: WormEnrichr library Coexpression Predicted GO Biological Process 2018
Set type: genes predicted for the term from their co-expression with genes already linked to it

Genes (200):
abt-2, abts-3, acr-5, acr-6, aex-3, ama-1, amt-3, apa-2, B0198.3, bug-1, C24A8.6, cab-1, camt-1, cbp-1, cdka-1, cfi-1, cha-1, ckk-1, ckr-2, cls-2, cls-3, cmtr-1, coh-1, cpna-5, daf-1,
daf-2, daf-3, daf-37, daf-4, daf-5, daf-8, dgk-1, dkf-2, dop-2, dop-5, dyn-1, eat-4, egl-10, egl-2, egl-21, egl-27, egl-4, egl-8, epg-5, F10E7.9, F10G7.10, F21D12.3, F54C9.7, F55F10.1, frm-1,
gbb-1, gck-1, gck-4, glc-3, gpa-7, gpb-1, gpcp-1, grk-2, hda-4, hecd-1, hgap-2, hif-1, hpo-11, ida-1, jac-1, jnk-1, K11H12.9, kin-1, kpc-1, lad-2, let-526, let-765, lgc-31, lgc-39, lgc-56,
lin-14, lin-59, lrk-1, lrp-2, M03C11.1, magi-1, marc-5, mca-3, mdt-15, mec-14, mec-4, mef-2, mgl-2, mgl-3, mml-1, mnk-1, mrck-1, mtm-3, myrf-2, nca-2, ncx-4, nhl-2, nkb-1, npr-14, nra-1,
nsy-1, nurf-1, nxf-1, olrn-1, osm-1, osm-3, pac-1, pad-1, par-1, pcf-11, pde-1, pde-2, pde-3, pde-4, pde-6, pdfr-1, pezo-1, phkb-1, pifk-1A, plc-1, plx-1, plx-2, pmr-1, ptl-1, ptp-3,
qui-1, rabx-5, rbc-1, rbf-1, rga-4, rga-6, rimb-1, rpm-1, sax-7, scc-2, sdc-3, sea-2, sel-2, ser-3, set-16, skn-1, slo-1, sma-1, sma-9, smg-1, smk-1, snf-6, snrp-200, spc-1, ssl-1,
sulp-1, syd-1, syg-1, tank-1, tbc-14, tbc-17, tbc-8, ten-1, tftc-1, tlk-1, tol-1, tom-1, tpa-1, trk-1, trp-2, tub-2, tyra-3, ubc-17, unc-10, unc-103, unc-104, unc-13, unc-14, unc-16, unc-18,
unc-2, unc-26, unc-31, unc-32, unc-33, unc-34, unc-40, unc-44, unc-49, unc-51, unc-53, unc-7, unc-70, unc-73, unc-77, unc-79, unc-80, unc-9, vab-1, vps-50, wnk-1, Y92H12A.2, zfh-2, zfp-1, zoo-1

Set: regulation of macromolecule metabolic process (GO:0060255)
